Structure: hair inner root sheath
Species: Mus musculus
Database: Alliance of Genome Resources curated wild-type expression
Identifier: EMAPA:32792
Parent terms: part of hair root sheath
Aspect: anatomical structure

Genes expressed here (45):
- Aldh1a3 (aldehyde dehydrogenase family 1, subfamily A3): (TS28, RNA in situ) PMID:11744377
- Anxa8 (annexin A8): (TS28, immunohistochemistry) PMID:17082908
- Bmp2 (bone morphogenetic protein 2): (TS28, RNA in situ) PMID:2481605
- Cdh1 (cadherin 1): (TS27, immunohistochemistry) PMID:9226036
- Cdsn (corneodesmosin): (TS28, immunohistochemistry) PMID:28095415
- Crabp2 (cellular retinoic acid binding protein II): (TS28, immunohistochemistry) PMID:18805411
- Cyp2b19 (cytochrome P450, family 2, subfamily b, polypeptide 19): (TS28, RNA in situ) PMID:9822682
- Elf5 (E74-like factor 5): (TS28, knock-in reporter) PMID:17938949
- Epgn (epithelial mitogen): (TS28, immunohistochemistry) PMID:15611079
- Fabp5 (fatty acid binding protein 5, epidermal): (TS28, immunohistochemistry) PMID:18805411
- Fzd6 (frizzled class receptor 6): (TS28, RNA in situ) PMID:15245425
- Gata3 (GATA binding protein 3): (TS28, knock-in reporter) PMID:12923059
- Gja1 (gap junction protein, alpha 1): (TS26, immunohistochemistry) PMID:7889986
- Gjb3 (gap junction protein, beta 3): (TS26, immunohistochemistry) PMID:7889986; (TS28, immunohistochemistry) PMID:7889986
- Gsdma3 (gasdermin A3): (TS28, immunohistochemistry) PMID:29245976
- Gtf2ird1 (general transcription factor II I repeat domain-containing 1): (TS28, knock-in reporter) PMID:17239664
- Hoxa4 (homeobox A4): (TS27, RNA in situ) PMID:11091084
- Hoxb4 (homeobox B4): (TS27, RNA in situ) PMID:11091084
- Hr (Hr, lysine demethylase and nuclear receptor corepressor): (TS26, RNA in situ) PMID:10536052
- Krt71 (keratin 71): (TS28, immunohistochemistry) PMID:19470461
- Lef1 (lymphoid enhancer binding factor 1): (TS28, immunohistochemistry) PMID:23029304
- Loricrin (loricrin cornified envelope precursor protein): (TS28, immunohistochemistry) PMID:35247391; (TS28, RNA in situ) PMID:7525178
- Maged1 (MAGE family member D1): (TS28, RNA in situ) PMID:18772898
- Mc1r (melanocortin 1 receptor): (TS28, RNA in situ) PMID:29316344
- Mki67 (antigen identified by monoclonal antibody Ki 67): (TS28, immunohistochemistry) PMID:15611079
- Msi1 (musashi RNA-binding protein 1): (TS28, immunohistochemistry) PMID:16400011
- Msi2 (musashi RNA-binding protein 2): (TS28, immunohistochemistry) PMID:16400011; (TS27, immunohistochemistry) PMID:16400011; 1 more
- Myc (Myc proto-oncogene, bHLH transcription factor): (TS28, immunohistochemistry) PMID:21621827
- Nsdhl (NAD(P) dependent steroid dehydrogenase-like): (TS27, immunohistochemistry) PMID:19631568; (TS28, immunohistochemistry) PMID:19631568
- Pcdh1 (protocadherin 1): (TS28, RNA in situ) PMID:18729229
- Pias4 (protein inhibitor of activated STAT 4): (TS27, RNA in situ) PMID:10854042
- Pof1b (premature ovarian failure 1B): (TS28, RNA in situ) PMID:17123869
- Rrp15 (ribosomal RNA processing 15 homolog): (TS28, RNA in situ) PMID:17163456
- Sdcbp (syndecan binding protein): (TS26, immunohistochemistry) PMID:23180153
- Sox13 (SRY (sex determining region Y)-box 13): (TS28, knock-in reporter) PMID:30638933
- Tchh (trichohyalin): (TS28, immunohistochemistry) PMID:22995554; (TS28, immunohistochemistry) PMID:23123965
- Trps1 (transcriptional repressor GATA binding 1): (TS28, immunohistochemistry) PMID:18054290
- Tsku (tsukushi, small leucine rich proteoglycan): (TS27, knock-in reporter) PMID:22995554
- Vip (vasoactive intestinal polypeptide): (TS28, immunohistochemistry) PMID:22811268
- Wls (wntless WNT ligand secretion mediator): (TS28, immunohistochemistry) PMID:23029304
- Wnk1 (WNK lysine deficient protein kinase 1): (TS28, RNA in situ) PMID:23451271
- Wnt10a (WNT family member 10A): (TS26, RNA in situ) PMID:11520664; (TS28, RNA in situ) PMID:11520664
- Wnt10b (WNT family member 10B): (TS28, RNA in situ) PMID:11520664; (TS26, RNA in situ) PMID:11520664
- Wnt3a (WNT family member 3A): (TS28, RNA in situ) PMID:11520664
- Wnt5a (WNT family member 5A): (TS28, RNA in situ) PMID:11520664; (TS28, immunohistochemistry) PMID:29245976
